Organism: Homo sapiens
Source: Enrichr library Rummagene signatures
Set type: gene sets mined from supplementary tables of open-access papers
Resource: https://rummagene.com/

Labelled down (186):
ABAT, ACE, ACHE, ACTN4, ADORA3, AFF4, AHI1, ALOX5AP, ANKRD11, ANKS1B, AP1S2, APBA2, APP, ARHGAP24, ATXN7, BBS4, BCKDK, BDNF, BIN1, CACNA1C, CACNA1D, CACNA1E, CACNA1G, CACNA1H, CAMK4,
CBS, CC2D1A, CCDC91, CD44, CDC42BPB, CDH8, CDKL5, CEP290, CLN8, CNTN5, CSNK1D, CTNND2, CYFIP1, DAPK1, DDX11, DDX11L8, DDX12P, DEPDC5, DGKZ, DIP2A, DLG1, DLG4, DMPK, DMXL2, DOCK10,
DOCK4, DPP6, EGR2, ELP4, EMSY, EPHB6, EPS8, ERBB4, F13A1, FABP5, FABP5P3, FER, FHIT, GABRA3, GABRB1, GABRB3, GABRQ, GAD1, GAP43, GPD2, GPR85, GRIK3, GRIN2A, GRIP1, GRM4,
GRM5, GSN, GTF2I, GUCY1A2, HDAC3, HDAC4, HERC2, HMGN1, HOMER1, HTR7, ICA1, IL1R2, JARID2, JMJD1C, KANK1, KCNMA1, KCNQ2, KMT5B, KPTN, LAMC3, LIN7B, LRBA, MAOB, MAP2, MAPK12,
MAPK3, MBD1, MBD4, MCM4, MED12, MED13L, MEF2C, MET, MSR1, MYO9B, NCKAP1, NFIX, NIPA2, NIPBL, NLGN3, NPAS2, NRG1, NRP2, NRXN1, NRXN2, NRXN3, NTNG1, NTRK3, OGT, P2RX5,
PCDH8, PDE4A, PDE4B, PLAUR, PLCB1, PTEN, PTGS2, PTK7, PTPN11, PTPRB, PTPRC, RAB11FIP5, RAB2A, RANBP17, RAPGEF4, RBMS3, RELN, RIT2, RNPS1, ROBO1, RORA, SCN5A, SERPINE1, SETD5, SGSM3,
SHANK1, SHANK2, SLC25A14, SLC30A3, SMARCA2, SMARCC2, SND1, SOX5, SPARCL1, ST8SIA2, SUCLG2, SYNE1, TBC1D5, TCF4, TCF7L2, TGM3, THBS1, TNIP2, TNRC6B, TRIO, TRIP12, TSC1, TSC2, UBE2H, UPF3B,
UTRN, VASH1, VIP, VLDLR, VPS13B, WAC, WNT2, XPC, YWHAE, ZBTB20, ZMYND11

Set: PMC5844893-41598 2018 22753 MOESM19 ESM.xlsx-ASD Susceptable Down genes-Gene Name
Study: PMC5844893
